Organism: Escherichia coli K-12
Source: Gene Ontology annotations
Aspect: cellular component
Evidence codes: IDA direct assay

Genes annotated directly (1):
- ompF (outer membrane porin F): part of, IDA PMID:15465872

Further genes annotated to more specific terms (9):
- atpA (ATP synthase F1 complex subunit alpha)
- atpB (ATP synthase Fo complex subunit a)
- atpC (ATP synthase F1 complex subunit epsilon)
- atpD (ATP synthase F1 complex subunit beta)
- atpE (ATP synthase Fo complex subunit c)
- atpF (ATP synthase Fo complex subunit b)
- atpG (ATP synthase F1 complex subunit gamma)
- atpH (ATP synthase F1 complex subunit delta)
- fliI (flagellar export ATPase FliI)

GO term: monoatomic ion channel complex
A protein complex that spans a membrane and forms a water-filled channel across the phospholipid bilayer allowing selective monoatomic ion transport down its electrochemical gradient.
Identifier: GO:0034702
Parent terms: is a transmembrane transporter complex
Child terms with annotated genes: cation channel complex (9)
